# Pam(3)CSK(4) peptide

Organism: Homo sapiens
Source: Harmonizome dataset CTD Gene-Chemical Interactions
Set type: chemical
Association: gene-chemical associations by manual literature curation
Measurement: association by literature curation

Genes (14):
PLA2G5, TLR2, MYD88, IL12A, IL23A, PLA2G4A, IL1B, IL12B, IFNG, MAPK3, MAPK1, CXCL8, IL6, TNF

Link: http://ctdbase.org/detail.go?type=chem&acc=C508075
